ion channel inhibitor activity (GO:0008200)
Homo sapiens, miEAA, GO Annotations indirect mature

microRNAs (63):
hsa-miR-296-3p, hsa-miR-373-5p, hsa-miR-873-3p, hsa-miR-744-5p, hsa-miR-30c-2-3p, hsa-miR-5584-5p, hsa-miR-6744-3p, hsa-miR-6077, hsa-miR-6836-3p, hsa-miR-4676-5p, hsa-miR-1307-3p, hsa-miR-124-3p, hsa-miR-1245a, hsa-miR-324-5p, hsa-miR-1226-3p, hsa-miR-4638-5p, hsa-miR-183-5p, hsa-miR-877-5p, hsa-miR-371a-5p, hsa-miR-186-5p, hsa-miR-7-5p, hsa-miR-6124, hsa-miR-1224-3p, hsa-miR-6848-3p, hsa-miR-6821-3p,
hsa-miR-372-5p, hsa-miR-6829-3p, hsa-miR-6513-3p, hsa-miR-575, hsa-miR-4428, hsa-miR-5001-3p, hsa-miR-18a-5p, hsa-miR-378a-5p, hsa-miR-196b-5p, hsa-miR-877-3p, hsa-miR-6741-3p, hsa-miR-6873-5p, hsa-miR-4668-5p, hsa-miR-6890-3p, hsa-miR-132-3p, hsa-miR-29b-3p, hsa-miR-1180-3p, hsa-miR-4284, hsa-miR-6843-3p, hsa-miR-616-5p, hsa-miR-640, hsa-miR-324-3p, hsa-miR-6778-3p, hsa-miR-8079, hsa-miR-6878-3p,
hsa-miR-4463, hsa-miR-371b-5p, hsa-miR-6813-3p, hsa-miR-4757-5p, hsa-let-7e-5p, hsa-miR-1304-3p, hsa-miR-6791-3p, hsa-miR-6790-3p, hsa-miR-23b-3p, hsa-miR-4328, hsa-miR-296-5p, hsa-miR-3663-5p, hsa-miR-212-5p
